microRNA set: GGGAUCG
Species: Sus scrofa
Database: miEAA, miRBase Seed family mature

microRNAs (1):
ssc-miR-9852-3p
